RABGEF1 (Homo sapiens): relations recorded in curated interaction databases

RABGEF1 interacts with ABI2 (IntAct/BioGRID) [PMID 32296183]; ANKRD29 (IntAct/BioGRID) [PMID 32296183]; AP1G1 (HPRD) [PMID 15143060]; AP1G2 (HPRD) [PMID 12505986]; ARRDC3 (IntAct/BioGRID) [PMID 32296183]; ATG9A (BioGRID) [PMID 34369648]; B2M (IntAct) [PMID 20064372]; BCAR1 (BioGRID) [PMID 33001583]; BIRC2 (IntAct/BioGRID) [PMID 28514442, 33961781]; BLOC1S6 (IntAct/BioGRID) [PMID 25416956, 32296183]; BMAL1 (IntAct/BioGRID) [PMID 27173435]; BTN3A1 (BioGRID) [PMID 33961781]; CAV1 (BioGRID) [PMID 33961781]; CAVIN1 (IntAct/BioGRID) [PMID 27173435]; CCDC183 (IntAct/BioGRID) [PMID 26186194, 28514442, 33961781]; CCDC85A (BioGRID) [PMID 33961781]; CCDC93 (IntAct/BioGRID) [PMID 27173435]; CCHCR1 (IntAct/BioGRID) [PMID 27173435, 32296183]; CCNF (BioGRID) [PMID 33729478]; CDC37 (IntAct/BioGRID) [PMID 32296183]; CFTR (IntAct) [PMID 36012204]; CIPC (IntAct/BioGRID) [PMID 25416956]; CLINT1 (IntAct/BioGRID) [PMID 28514442, 33961781]; CLOCK (IntAct/BioGRID) [PMID 27173435]; CPNE2 (IntAct/BioGRID) [PMID 28514442, 33961781].
RABGEF1 interacts with CPNE5 (IntAct/BioGRID) [PMID 28514442, 33961781]; CRBN (BioGRID) [PMID 27601648]; DAZAP2 (IntAct/BioGRID) [PMID 25416956, 32296183]; DCTN1 (IntAct) [PMID 32814053]; DCTN2 (IntAct/BioGRID) [PMID 32296183]; DGCR6 (BioGRID) [PMID 24722188]; DHX9 (BioGRID) [PMID 35831314]; DNAJC5 (IntAct/BioGRID) [PMID 29997244]; DZIP3 (IntAct/BioGRID) [PMID 27173435]; EEA1 (IntAct/BioGRID) [PMID 10720461, 21685908]; EGFR (IntAct/BioGRID) [PMID 16499958, 28065597]; EMILIN1 (IntAct/BioGRID) [PMID 32296183]; ENTREP3 (IntAct/BioGRID) [PMID 28514442]; ESR1 (BioGRID) [PMID 21356307]; EXOC1 (IntAct/BioGRID) [PMID 28514442, 33961781]; FGG (BioGRID) [PMID 33961781]; GAK (IntAct/BioGRID) [PMID 28514442, 33961781]; GAPDHS (BioGRID) [PMID 33961781]; GGA1 (BioGRID/HPRD) [PMID 12505986, 15143060]; GGA2 (HPRD) [PMID 12505986]; GIT2 (IntAct/BioGRID) [PMID 27173435]; GOLGA5 (IntAct/BioGRID) [PMID 27173435]; GOLM1 (IntAct) [PMID 27569582]; GPRASP2 (IntAct/BioGRID) [PMID 32296183]; GRIPAP1 (IntAct/BioGRID) [PMID 27173435].
RABGEF1 interacts with HAUS6 (IntAct/BioGRID) [PMID 27173435]; HERC1 (IntAct/BioGRID) [PMID 28514442, 33961781]; HGFAC (IntAct/BioGRID) [PMID 28514442, 33961781]; HMG20A (IntAct/BioGRID) [PMID 27173435]; HNF4A (BIND) [PMID 14988562]; HOOK2 (IntAct/BioGRID) [PMID 32296183]; HRAS (BioGRID) [PMID 20655225]; HSP90B1 (BioGRID) [PMID 35831314]; HTT (IntAct) [PMID 23275563]; IHO1 (IntAct/BioGRID) [PMID 32296183]; INSYN1 (BioGRID) [PMID 33961781]; KCNE3 (BioGRID) [PMID 33961781]; KCNJ2 (IntAct) [PMID 32541000]; KCTD10 (IntAct/BioGRID) [PMID 28514442, 33961781]; KXD1 (IntAct/BioGRID/HPRD) [PMID 16189514]; L1CAM (BioGRID) [PMID 23048039]; MAPK1 (BioGRID) [PMID 20655225]; MAX (BIND/IntAct/BioGRID) [PMID 12808131, 27173435]; MID2 (IntAct/BioGRID) [PMID 32296183]; MON1A (BioGRID) [PMID 20434987]; MON1B (BioGRID) [PMID 20434987]; MYC (BIND) [PMID 12808131]; NCKAP5L (IntAct/BioGRID) [PMID 27173435]; NRSN1 (BioGRID) [PMID 33961781]; NTRK1 (BioGRID) [PMID 25921289].
RABGEF1 interacts with NUF2 (IntAct/BioGRID) [PMID 27173435]; OIP5 (IntAct/BioGRID) [PMID 27173435, 32296183]; OTUD5 (IntAct/BioGRID) [PMID 28514442, 33961781]; PHF21A (IntAct/BioGRID) [PMID 27173435]; PHLDB3 (IntAct/BioGRID) [PMID 27173435]; PKN3 (IntAct/BioGRID) [PMID 27173435]; PSMA6 (BioGRID) [PMID 35831314]; PSMD9 (IntAct/BioGRID) [PMID 27173435]; PTPN23 (BioGRID) [PMID 34761192]; RAB11A (IntAct/BioGRID) [PMID 29568061, 34079125]; RAB21 (IntAct/DIP/BioGRID) [PMID 17450153, 28514442, 33961781]; RAB22A (BioGRID) [PMID 19759177]; RAB33B (HPRD) [PMID 11718716]; RAB4A (BioGRID/HPRD) [PMID 11788822, 33961781, 34079125]; RAB5A (BioGRID) [PMID 10720461, 19759177, 23048039, 34079125]; RAB5C (BioGRID) [PMID 34079125]; RABEP1 (IntAct/DIP/BioGRID/HPRD) [PMID 9323142, 10720461, 11452015, 12505986, 17341663, 17450153 and 6 more]; RABEP2 (IntAct/BioGRID) [PMID 28514442, 33961781]; RABGAP1L (IntAct/BioGRID) [PMID 27173435]; RAD23A (IntAct/BioGRID) [PMID 32296183]; RASAL3 (IntAct/BioGRID) [PMID 32296183]; RBCK1 (IntAct/BioGRID) [PMID 28514442, 33961781]; RCOR1 (IntAct/BioGRID) [PMID 27173435]; RGS9BP (BioGRID) [PMID 33961781]; RNF11 (BIND/IntAct/BioGRID/HPRD) [PMID 15231748, 32814053].
RABGEF1 interacts with RNF168 (HPRD) [PMID 16499958]; RNF31 (IntAct/BioGRID) [PMID 28514442, 33961781]; ROCK2 (BioGRID) [PMID 22863883]; RPRD1A (IntAct/BioGRID) [PMID 27173435]; RPS27A (IntAct/BioGRID/HPRD) [PMID 15143060, 16499958, 32296183]; S100P (BioGRID) [PMID 33961781]; SESTD1 (IntAct/BioGRID) [PMID 32296183]; SFN (IntAct/BioGRID) [PMID 36931259]; SHARPIN (IntAct/BioGRID) [PMID 28514442, 33961781]; SLMAP (IntAct/BioGRID) [PMID 24255178, 24366813, 28514442, 33961781]; SNAP91 (BioGRID) [PMID 33961781]; SNAPIN (IntAct/BioGRID) [PMID 23414517, 32296183]; SNCA (IntAct) [PMID 32814053]; SPART (IntAct/BioGRID) [PMID 32296183]; SSX3 (IntAct/BioGRID) [PMID 32296183]; TAF1 (BIND) [PMID 12808131]; TAX1BP1 (IntAct/BioGRID) [PMID 28514442, 33961781]; TCHP (IntAct/BioGRID) [PMID 32296183]; TEAD4 (BioGRID) [PMID 25416956]; TFPT (IntAct/BioGRID) [PMID 27173435]; THAP11 (IntAct/BioGRID) [PMID 27173435]; THOC1 (IntAct/BioGRID) [PMID 25416956]; TLCD5 (BioGRID) [PMID 33961781]; TMEM276 (BioGRID) [PMID 28514442, 33961781]; TMEM31 (BioGRID) [PMID 33961781].
RABGEF1 interacts with TMEM74 (BioGRID) [PMID 33961781]; TNFRSF1A (IntAct/BioGRID) [PMID 28514442, 33961781]; TNIP2 (BioGRID) [PMID 27609421]; TNKS1BP1 (BioGRID) [PMID 22863883]; TRAF2 (IntAct/BioGRID) [PMID 28514442, 33961781]; TRIM15 (IntAct/BioGRID) [PMID 25416956]; TRIM25 (BioGRID) [PMID 29117863]; TRIM54 (IntAct/BioGRID) [PMID 25416956, 32296183]; TRIM67 (BioGRID) [PMID 36215168]; TUFT1 (IntAct/BioGRID) [PMID 27173435]; TXN2 (IntAct/BioGRID) [PMID 25416956]; UBA52 (IntAct/BioGRID/HPRD) [PMID 15143060, 16499958, 32296183]; UBB (IntAct/BioGRID/HPRD) [PMID 15143060, 16499958, 32296183]; UBC (IntAct/BioGRID/HPRD) [PMID 15143060, 16407276, 16499958, 17341663, 21356307, 22428841 and 6 more]; UBE2D1 (BioGRID) [PMID 17341663]; UBE2D3 (BioGRID) [PMID 20655225]; UBE2R2 (IntAct) [PMID 27107014]; UBR1 (IntAct/BioGRID) [PMID 28514442, 33961781]; VPS50 (IntAct/BioGRID) [PMID 27173435]; VPS53 (IntAct/BioGRID) [PMID 27173435]; VTI1B (IntAct/BioGRID) [PMID 28514442, 33961781]; WASHC1 (BioGRID) [PMID 32296183]; YEATS4 (IntAct/BioGRID) [PMID 27173435]; YWHAB (IntAct/BioGRID/HPRD) [PMID 15324660, 17353931, 28514442, 33961781, 36931259]; YWHAG (IntAct/BioGRID) [PMID 15324660, 17353931, 28514442, 33961781, 36931259].
RABGEF1 interacts with YWHAH (IntAct/BioGRID) [PMID 28514442, 33961781, 36931259]; YWHAQ (IntAct/BioGRID) [PMID 36931259]; YWHAZ (IntAct/BioGRID) [PMID 28514442, 33961781, 35271311]; ZC2HC1C (IntAct/BioGRID) [PMID 25416956]; ZFTRAF1 (IntAct/BioGRID) [PMID 28514442, 33961781].
RABGEF1 is in a complex with RAB5A (CORUM) [PMID 9323142]; RABEP1 (CORUM) [PMID 9323142].